Organism: Homo sapiens
Source: Harmonizome dataset CTD Gene-Chemical Interactions
Set type: chemical
Association: gene-chemical associations by manual literature curation
Measurement: association by literature curation

Genes (251):
ACO1, ACO2, ACSL6, ACTB, ACTG1, ADORA1, ADORA2A, ADRA1B, AK1, AK5, AKT1, ALDOC, ANXA3, AOAH, ARHGDIA, ARRB2, ASTN2, ATP5F1B, ATP5PD, ATP6V1B2, BAK1, BAX, BBC3, BCL2, BCL2L11,
BDNF, BID, BIN1, CACNA2D1, CAPZB, CASP3, CAT, CCHCR1, CCR2, CCT2, CCT5, CD55, CDH13, CENPCP1, CHAT, CKB, CNR1, COL28A1, COMT, CPLX1, CPLX2, CRHR1, CRK, CRYM, CSMD1,
CSTB, CTSD, CUBN, CYP1A2, CYP2D6, CYP2E1, CYP3A4, DCSTAMP, DDAH1, DDT, DLAT, DLD, DLST, DPYSL2, DPYSL3, DPYSL5, DRD1, DRD2, DRD3, DRD4, EIF4EBP1, ENO1, ENO2, ESR1, FABP7,
FASLG, FHIT, FKBP15, FOS, GABBR2, GABRA1, GABRG2, GAP43, GDA, GDI1, GDNF, GFAP, GLO1, GMFB, GNB1, GNB2, GNB3, GRB2, GRIN2B, GRM2, GRM5, GSK3A, GSTM1, GSTT1, HDC,
HMOX1, HOMER1, HS3ST4, HSPA1A, HSPA5, HSPA8, HSPB1, HSPD1, HTR1A, HTR2A, HTR2C, HTR6, IDH3A, IFNG, IGFBP5, IL10, IL1B, IL6, IVD, JUN, KCNA3, KIF17, LAMP1, LAMP2, LARGE1,
LINGO2, LZIC, MAOA, MAOB, MAP1A, MAP2, MAP2K1, MAP2K5, MAP2K7, MAPK1, MBP, MMP2, MMP9, MT3, MTARC1, MTARC2, MTOR, MTPN, MYO5B, NCALD, NDUFS8, NDUFV2, NFATC3, NFATC4, NFKB1,
NGF, NOS1, NOS2, NPY, NPY1R, NQO1, NR3C1, NR4A2, NRG1, OGG1, OPRM1, PACSIN1, PARP1, PCMT1, PCOLCE2, PDE1B, PDE4B, PDE4D, PDE6C, PDHA1, PDHB, PDIA3, PEBP1, PER2, PFN2,
PGK1, PHB1, PHGDH, PHLPP1, PICK1, PKM, POU5F1, PPARG, PPP1R1B, PPP3CA, PPP3CB, PPP3R1, PPP3R2, PRDM2, PRDX2, PRKCD, PRKG1, PRL, PROKR2, PSD3, PSMA1, PSMA2, PSMC3, PTGS1, PTGS2,
RABEP1, RABIF, RALY, RAPGEF5, RGS17, SEPTIN3, SEPTIN5, SERPINA5, SGCZ, SH3GL1, SH3GL2, SH3RF3, SLC18A2, SLC2A5, SLC6A2, SLC6A3, SLC6A4, SLC6A9, SMYD3, SNCA, SNCB, SNX27, SOD1, SOD2, SQSTM1,
STIP1, STMN1, SULT1A1, SULT2A1, SYN2, SYP, TAAR1, TAGLN3, TH, TIMP2, TNF, TNNI3, TPH2, TPI1, TRPM3, TUBA1B, TUBB2A, TUBB4B, TUFM, UBE2N, UCHL1, USP48, VDAC1, VDAC2, ZMAT3,
ZNF385D

Gene list: Methamphetamine
A member of the class of amphetamines in which the amino group of (S)-amphetamine carries a methyl substituent. (Chemical Entities of Biological Interest Ontology, CHEBI_6809)
Link: http://ctdbase.org/detail.go?type=chem&acc=D008694
